# activation of JUN kinase activity (GO:0007257)

Organism: Drosophila melanogaster
Source: FlyEnrichr library GO Biological Process GeneRIF
Set type: genes linked to the term through PubMed papers that mention both

Genes (21):
- wts (warts)
- yki (yorkie)
- Stat92E (Signal-transducer and activator of transcription protein at 92E)
- fh (frataxin)
- gish (gilgamesh)
- Pgam5 (Phosphoglycerate mutase 5)
- smo (smoothened)
- Pdk1 (Phosphoinositide-dependent kinase 1)
- Tip60 (Tat interactive protein 60kDa)
- hop (hopscotch)
- hh (hedgehog)
- pzg (putzig)
- jub (Ajuba LIM protein)
- tsr (twinstar)
- Atg9 (Autophagy-related 9)
- Traf6 (TNF-receptor-associated factor 6)
- dpp (decapentaplegic)
- bsk (basket)
- Mef2 (Myocyte enhancer factor 2)
- foxo (forkhead box, sub-group O)
- sima (similar)
